# Pleural Neoplasms

Organism: Rattus norvegicus
Source: Rat Genome Database disease ontology annotations
Evidence codes: ISO sequence orthology

Neoplasms of the thin serous membrane that envelopes the lungs and lines the thoracic cavity. Pleural neoplasms are exceedingly rare and are usually not diagnosed until they are advanced because in the early stages they produce no symptoms.

Genes annotated directly (2):
- Nf2 (NF2, moesin-ezrin-radixin like (MERLIN) tumor suppressor): ISO from CTD PMID:23435014
- Spp1 (secreted phosphoprotein 1): ISO from CTD PMID:16221779

Further genes annotated to more specific terms (23):
Il10, Slc7a5, Mlh1, Xiap, Ncoa2, Bap1, Smo, Mmp2, Rad21, Mir200b, Csf1r, Birc7, Mmp9, Emx2, Birc5, Mir192, Il7r, Setd2, Ezh2, Chrna7, Mir193a, Ada, Kdm6a

Identifier: DOID:9000315
Synonyms: pleural cavity neoplasm; pleural cavity tumor; Pleural Neoplasm; pleural tumor; pleura tumor
Parent terms: is a pleural disease; is a Respiratory Tract Neoplasms
Child terms with annotated genes: pleural cancer (20); Malignant Pleural Effusions (4)
